Organism: Homo sapiens
Source: MSigDB 2026.2.Hs, GO biological process

Members (19):
CHD3, CHD4, DKK1, ESRP1, FGF2, FZD7, GATAD2A, GATAD2B, HDAC1, HDAC2, MBD3, MESP1, MTA1, MTA2, MTA3, RBBP4, RBBP7, SOX17, WNT3A

Set: GOBP_REGULATION_OF_CELL_FATE_SPECIFICATION
regulation of cell fate specification
Exact source: GO:0042659
